Gene set: GOBP_ENERGY_HOMEOSTASIS
Species: Homo sapiens
Database: MSigDB 2026.2.Hs, GO biological process
Description: energy homeostasis
Exact source: GO:0097009

Members (63):
ACACB ALDH7A1 ALK AMPD2 APPL2 BCAT2 BMAL1 BMP8A CCDC198 CD36 CEBPA CNTN2 CRHR2 DLL1 EIF4G1 ENHO FLCN FOXO1 GDF15 GFRAL GPBAR1 GPR82 GUCA2B HSP90AA1 IRX3
LEP LEPR MAPK8 MCHR1 METRNL MFSD2A MLXIPL MRAP2 NMU NR1D2 NR4A3 OMA1 PASK PM20D1 PPARD PPARGC1A PPARGC1B PPRC1 PRKAA1 PRKAA2 RASAL2 RRP8 SCT SCTR SGIP1
SIRT1 SORL1 SQSTM1 STAT3 STK39 SUCNR1 SUV39H1 TRPV4 TSKU TWIST1 UCN3 UCP1 WNK4
